# alpha-(1->3)-fucosyltransferase activity (GO:0046920)

Organism: Caenorhabditis elegans
Source: WormEnrichr library GO Molecular Function 2018
Set type: genes annotated to a Gene Ontology molecular function

Genes (15):
- Y47D3A.1 (F-box C protein)
- F10E7.1 (ATP-dependent DNA helicase)
- fut-6 (Alpha-(1,3)-fucosyltransferase fut-6)
- T05A7.11 (F-box domain-containing protein)
- fut-3 (Alpha-(1,3)-fucosyltransferase fut-3)
- pha-1 (F-box domain-containing protein;FTH domain-containing protein)
- C05E4.15 (F-box domain-containing protein)
- fut-1 (Alpha-(1,3)-fucosyltransferase fut-1)
- fut-4 (Fucosyltransferase)
- fut-5 (Alpha-(1,3)-fucosyltransferase fut-5)
- C07E3.8 (DUF223 domain-containing protein)
- BE10.3 (FTH domain-containing protein)
- F53A2.11 (F-box domain-containing protein)
- F53C3.11 (FTH domain-containing protein)
- C27D9.1 (F-box domain-containing protein)
